PMC9235320-mmc2.xlsx-ST9 eQTL-MR-results-Unnamed 11 NR3C2
Homo sapiens, Enrichr library Rummagene transcription factors

Study: PMC9235320
Set type: gene sets mined from supplementary tables of open-access papers
Resource: https://rummagene.com/

Genes (18):
- CDKN2A (cyclin dependent kinase inhibitor 2A)
- CRISPLD2 (cysteine rich secretory protein LCCL domain containing 2)
- CYBRD1 (cytochrome b reductase 1)
- DTX3 (deltex E3 ubiquitin ligase 3)
- EYA2 (EYA transcriptional coactivator and phosphatase 2)
- FCF1 (FCF1 rRNA-processing protein)
- GLS2 (glutaminase 2)
- HERC6 (HECT and RLD domain containing E3 ubiquitin protein ligase family member 6)
- IBA57 (iron-sulfur cluster assembly factor IBA57)
- KSR1 (kinase suppressor of ras 1)
- MCCC1 (methylcrotonyl-CoA carboxylase subunit 1)
- MMACHC (metabolism of cobalamin associated C)
- NKD1 (NKD inhibitor of Wnt signaling pathway 1)
- NRN1 (neuritin 1)
- PI4K2A (phosphatidylinositol 4-kinase type 2 alpha)
- TPGS2 (tubulin polyglutamylase complex subunit 2)
- TRAPPC3L (trafficking protein particle complex subunit 3L)
- VAMP4 (vesicle associated membrane protein 4)
